Gene list: Splenic Hypoplasia
Species: Homo sapiens
Database: Harmonizome dataset DisGeNET Gene-Disease Associations
Link: https://www.disgenet.org/browser/0/1/0/C0685889
Set type: disease
Association: gene-disease associations curated from genetic association studies
Measurement: genetic association by data aggregation from genome-wide association and other genetic association studies

Genes (16):
- RNF213 (ring finger protein 213)
- CCL3 (C-C motif chemokine ligand 3)
- IL1B (interleukin 1 beta)
- RPSA (ribosomal protein SA)
- APOA1 (apolipoprotein A1)
- NKX2-5 (NK2 homeobox 5)
- MTHFR (methylenetetrahydrofolate reductase)
- CCL2 (C-C motif chemokine ligand 2)
- MMP9 (matrix metallopeptidase 9)
- CDS1 (CDP-diacylglycerol synthase 1)
- MMP3 (matrix metallopeptidase 3)
- ADIPOQ (adiponectin, C1Q and collagen domain containing)
- ICAM1 (intercellular adhesion molecule 1)
- RPS19 (ribosomal protein S19)
- CRP (C-reactive protein)
- SELE (selectin E)
